Bd syndrome
Homo sapiens, Enrichr library Rare Diseases GeneRIF ARCHS4 Predictions

Set type: genes associated with a disease
Resource: https://www.ncbi.nlm.nih.gov/gene/about-generif

Genes (200):
NCF1, OGFR, SIRPB1, RASSF5, GRAMD1A, ICAM1, GNAI2, PRKCD, LILRB3, LILRA6, GPR132, AQP9, DPEP2, SIGLEC14, MYO1F, SELPLG, GBP2, CCRL2, AP5B1, PFKFB3, LILRB2, PIK3CD, HK3, GRN, IL10RA,
DHX58, RNF149, TYROBP, NOD2, LCP1, WAS, ADAM8, ADA2, AMPD3, SIRPA, STAT6, ARHGAP30, SPI1, CYTH4, TGFB1, EMILIN2, MAN2B1, SLC15A3, PLCB2, PLEKHO1, PILRA, SLAMF7, CD53, HLA-E, NLRC5,
RIN3, MGAT1, LILRB1, SQOR, NAMPT, IRF9, HCLS1, CYTH1, SOCS3, TYMP, THEMIS2, NADK, CEBPB, TNFAIP2, CTSZ, ELF4, NFAM1, CDC42SE1, NCF1B, VAV1, CCR1, ARHGAP27, LRRC25, CASP4, CD300LB,
OSCAR, TICAM1, ELL, CHST15, MYO1G, NCF2, APOBR, IFNGR2, TLR4, CYBA, FPR1, NPL, FGR, MYO9B, LSP1, ITGAX, LILRB4, ZDHHC18, ADGRE2, STK40, DOK3, NCF1C, CORO1A, TMEM127, PARP10,
LILRA5, TOM1, EVI2B, PTPN6, PTAFR, CCR5, SLC43A2, SBNO2, SMAP2, TNFRSF14, HLA-A, APBB1IP, ADGRE5, HLA-C, AOAH, ARHGAP25, PIK3R5, TRIM25, ACSL1, LAPTM5, ARHGAP45, ZC3H12A, CFP, ITGAM, CD274,
IRF5, UNC93B1, SIGLEC9, FCER1G, EFHD2, ABTB1, VASP, RELB, IL4R, SLC11A1, ARAP1, TLR2, LITAF, ARRB2, IRF1, MYD88, CD4, TCIRG1, HLA-B, TNFRSF1B, CTSS, STXBP2, LGALS9, MX2, SECTM1,
TAP1, CLEC4E, PPP1R18, IL6R, ADORA2A, WIPF1, CD68, PLEKHO2, MPEG1, GPR84, TNIP1, PARP12, PLAUR, EHD1, TLR8, ALOX5, AKNA, GMIP, IL17RA, RNF19B, PIK3AP1, RPS6KA1, SIGLEC5, RHOG, CEACAM3,
CSF2RB, NCF4, SIGLEC1, EHBP1L1, NINJ1, MOB3A, FCGRT, NFKB1, NFKB2, GPSM3, CASP5, TBXAS1, FPR2, BCL3, ARHGAP9, PPM1M, VSIR, STX11, LYN, C5AR1, FMNL1, LCP2, HELZ2, TRAF1, HCK
